Organism: Mus musculus
Source: Gene Ontology annotations
Aspect: biological process
Evidence codes: IBA biological aspect of ancestor; IDA direct assay; IEA electronic annotation; IMP mutant phenotype; ISO sequence orthology; ISS sequence or structural similarity

Genes annotated directly (16):
- Scg2 (secretogranin II): involved in, ISS; IEA; ISO
- Pgf (placental growth factor): involved in, IBA
- Vegfd (vascular endothelial growth factor D): involved in, IBA; IEA; ISO
- Creb3 (cAMP responsive element binding protein 3): involved in, ISS; ISO
- Cxcl12 (C-X-C motif chemokine ligand 12): acts upstream of or within, IDA PMID:12900445 | involved in, IBA
- Il16 (interleukin 16): acts upstream of or within, IDA PMID:9637508 | involved in, IEA
- Prkca (protein kinase C, alpha): acts upstream of or within, IMP PMID:12928424
- Vegfc (vascular endothelial growth factor C): involved in, IBA; IEA; ISO
- Hmgb1 (high mobility group box 1): acts upstream of or within, ISO
- Ccl21a (C-C motif chemokine ligand 21 (serine)): acts upstream of or within, IDA PMID:9548511
- Vegfb (vascular endothelial growth factor B): involved in, IBA; ISO
- Fgf10 (fibroblast growth factor 10): acts upstream of or within, IDA PMID:16308329
- Ager (advanced glycosylation end product-specific receptor): acts upstream of or within, IMP PMID:14744997
- Ntf3 (neurotrophin 3): involved in, ISO
- Artn (artemin): acts upstream of or within, IDA (occurs in sympathetic nervous system) PMID:12160745
- Vegfa (vascular endothelial growth factor A): involved in, IBA; ISO

Shown not to apply (1):
- Creb3 : involved in, ISS

GO term: induction of positive chemotaxis
Any process that initiates the directed movement of a motile cell or organism towards a higher concentration in a concentration gradient of a specific chemical.
Identifier: GO:0050930
Parent terms: is a positive regulation of positive chemotaxis
